Organism: Caenorhabditis elegans
Source: Gene Ontology annotations
Aspect: molecular function
Evidence codes: IBA biological aspect of ancestor

Genes annotated directly (1):
- C09E8.1 (Sodium-and chloride-dependent glycine transporter 2): enables, IBA

GO term: glycine:sodium symporter activity
Enables the transfer of a solute or solutes from one side of a membrane to the other according to the reaction: glycine(out) + Na+(out) = glycine(in) + Na+(in).
Identifier: GO:0015375
Parent terms: is a neutral L-amino acid:sodium symporter activity; is a organic acid:sodium symporter activity; is a glycine transmembrane transporter activity
